Organism: Mus musculus
Source: CellMarker 2.0
Tissue: Retina
Condition: normal

Marker genes (14):
- Adgrg6 (adhesion G protein-coupled receptor G6): single-cell sequencing (PMID 30018341)
- Adora2a (adenosine A2a receptor): single-cell sequencing (PMID 30018341)
- Chrna5 (cholinergic receptor, nicotinic, alpha polypeptide 5): single-cell sequencing (PMID 30018341)
- Chrnb4 (cholinergic receptor, nicotinic, beta polypeptide 4): single-cell sequencing (PMID 30018341)
- Cibar2 (CBY1 interacting BAR domain containing 2): reported as Fam92b; single-cell sequencing (PMID 30018341)
- Csrp3 (cysteine and glycine-rich protein 3): single-cell sequencing (PMID 30018341)
- Gpc6 (glypican 6): single-cell sequencing (PMID 30018341)
- H1f2 (H1.2 linker histone, cluster member): reported as Hist1h1c; single-cell sequencing (PMID 30018341)
- Niban1 (niban apoptosis regulator 1): reported as Fam129a; single-cell sequencing (PMID 30018341)
- Ptgs1 (prostaglandin-endoperoxide synthase 1): single-cell sequencing (PMID 30018341)
- Slc7a3 (solute carrier family 7 (cationic amino acid transporter, y+ system), member 3): single-cell sequencing (PMID 30018341)
- Tcf7l2 (transcription factor 7 like 2, T cell specific, HMG box): single-cell sequencing (PMID 30018341)
- Tgfb2 (transforming growth factor, beta 2): single-cell sequencing (PMID 30018341)
- Tiparp (TCDD-inducible poly(ADP-ribose) polymerase): single-cell sequencing (PMID 30018341)

Cell type: Rheaume et al.Nat Commun.23, Retina
Cell Ontology: CL:0000740
Papers: Single cell transcriptome profiling of retinal ganglion cells identifies cellular subtypes. Nature communications 2018 (PMID 30018341)
